Relations of Homo sapiens EML4 in curated interaction databases, through Pathway Commons

EML4 interacts with ACTR1A (BioGRID) [PMID 35831314]; AHCY (IntAct) [PMID 28877994]; AMPD2 (BioGRID) [PMID 35831314]; ARHGEF7 (BioGRID) [PMID 35831314]; ARIH2 (IntAct/BioGRID/HPRD) [PMID 16169070]; ARL4D (IntAct/BioGRID/HPRD) [PMID 16169070]; ATG16L1 (BioGRID) [PMID 30196744, 33961781]; BAG2 (BioGRID) [PMID 33961781]; BHLHE40 (BioGRID) [PMID 35659652]; BZW1 (BioGRID) [PMID 35831314]; C1QTNF1 (BioGRID) [PMID 33961781]; CAPSL (BioGRID) [PMID 33961781]; CDK9 (BioGRID) [PMID 26209609]; CFL1 (BioGRID) [PMID 35271311]; CHD4 (BioGRID) [PMID 35831314]; COPS3 (BioGRID) [PMID 35831314]; CTTN (IntAct) [PMID 28877994]; DCTN1 (IntAct/BioGRID) [PMID 26638075, 34079125]; DCTN2 (BioGRID) [PMID 35831314]; DDRGK1 (BioGRID) [PMID 32807901]; DNAJA1 (BioGRID) [PMID 35831314]; DNAJA2 (BioGRID) [PMID 35831314]; DPF2 (BioGRID) [PMID 35831314]; DYNLL1 (BioGRID) [PMID 35271311]; DYNLL2 (BioGRID) [PMID 35271311].
EML4 interacts with EFTUD2 (BioGRID) [PMID 28515276]; ELAVL1 (BioGRID) [PMID 19322201]; EML1 (IntAct/BioGRID) [PMID 28514442, 33961781]; FBXO28 (IntAct/BioGRID) [PMID 28514442, 33961781]; FBXW11 (BioGRID) [PMID 25515538]; FGF11 (BioGRID) [PMID 28027390]; FKBP5 (BioGRID) [PMID 35271311]; FLII (BioGRID) [PMID 35831314]; FNBP1 (BioGRID) [PMID 35831314]; GATA4 (BioGRID) [PMID 35659652]; GATAD2A (BioGRID) [PMID 35831314]; GIGYF2 (BioGRID) [PMID 35831314]; GNS (BioGRID) [PMID 35831314]; GOLGA3 (BioGRID) [PMID 35831314]; GOLGA4 (BioGRID) [PMID 35831314]; GPS1 (BioGRID) [PMID 35831314]; GPS2 (BioGRID) [PMID 33961781]; H3-3A (BioGRID) [PMID 35831314]; H3-3B (BioGRID) [PMID 35831314]; HDAC1 (BioGRID) [PMID 35831314]; HDAC2 (BioGRID) [PMID 35831314]; HNRNPC (BioGRID) [PMID 35831314]; HSPA8 (BioGRID) [PMID 33961781]; ILK (IntAct/BioGRID) [PMID 25852190]; INSYN1 (BioGRID) [PMID 33961781].
EML4 interacts with KDM1A (BioGRID) [PMID 35831314]; KIF2A (BioGRID) [PMID 34079125]; KPNA2 (BioGRID) [PMID 35831314]; KXD1 (BioGRID) [PMID 33961781]; LRPPRC (BioGRID) [PMID 35831314]; LRRFIP1 (BioGRID) [PMID 35831314]; LRRK2 (IntAct) [PMID 31046837]; LUC7L3 (BioGRID) [PMID 35831314]; MACROH2A1 (BioGRID) [PMID 35831314]; MAP1B (BioGRID) [PMID 35831314]; MAPK1 (BioGRID) [PMID 36736316]; MAPK3 (BioGRID) [PMID 36736316]; MAPRE1 (BioGRID) [PMID 34079125]; MAPRE3 (BioGRID) [PMID 34079125]; MAPT (IntAct) [PMID 26269332, 35063084]; MIA2 (IntAct/BioGRID) [PMID 28514442, 33961781]; MTA2 (BioGRID) [PMID 35831314]; MYC (BioGRID) [PMID 29467282]; MYH10 (BioGRID) [PMID 35831314]; MYH9 (BioGRID) [PMID 35831314]; NAPA (IntAct) [PMID 28877994]; NAPG (IntAct) [PMID 28877994]; NASP (BioGRID) [PMID 35831314]; NCAPD2 (BioGRID) [PMID 35831314]; NCAPG (BioGRID) [PMID 35831314].
EML4 interacts with NCAPH (BioGRID) [PMID 35831314]; NEK6 (IntAct/BioGRID) [PMID 17353931, 31409757]; NEK7 (IntAct/BioGRID) [PMID 26496610, 27173435, 31409757]; NEK9 (BioGRID) [PMID 32184261, 35271311]; NTRK1 (BioGRID) [PMID 25921289]; NUDC (BioGRID) [PMID 25789526]; PABPN1L (BioGRID) [PMID 33961781]; PAK4 (IntAct) [PMID 29100370]; PHGDH (IntAct) [PMID 28877994]; PHKG2 (IntAct/BioGRID) [PMID 28514442]; PLEKHA7 (IntAct) [PMID 28877994]; PPP1R12A (BioGRID) [PMID 35831314]; PPP6R3 (BioGRID) [PMID 35831314]; PRKN (BioGRID) [PMID 35256949]; PRMT5 (BioGRID) [PMID 35831314]; PRPS1 (IntAct/BioGRID) [PMID 26186194, 28514442]; PRPS2 (BioGRID) [PMID 33961781]; PSMC6 (BioGRID) [PMID 35831314]; RABL6 (BioGRID) [PMID 35831314]; RAF1 (BioGRID) [PMID 36244648]; RBBP4 (BioGRID) [PMID 35831314]; RBBP7 (BioGRID) [PMID 35831314]; RBM25 (BioGRID) [PMID 35831314]; RCOR1 (BioGRID) [PMID 35831314]; RO60 (BioGRID) [PMID 35831314].
EML4 interacts with RPN1 (IntAct) [PMID 28877994]; RPRD1B (IntAct) [PMID 28877994]; RPS19 (BioGRID) [PMID 35831314]; RPS3A (BioGRID) [PMID 35831314]; RPSA (IntAct) [PMID 28877994]; RRBP1 (IntAct) [PMID 28877994]; RSPRY1 (IntAct) [PMID 28877994]; RUVBL1 (BioGRID) [PMID 35831314]; RUVBL2 (BioGRID) [PMID 35831314]; SAFB (IntAct/BioGRID) [PMID 28877994, 35831314]; SDC4 (IntAct) [PMID 28877994]; SEC13 (IntAct) [PMID 28877994]; SEC23A (IntAct) [PMID 28877994]; SEC23B (IntAct) [PMID 28877994]; SEC24C (IntAct) [PMID 28877994]; SEH1L (IntAct) [PMID 28877994]; SEMA7A (IntAct) [PMID 28877994]; SEPHS1 (IntAct) [PMID 28877994]; SEPTIN2 (IntAct) [PMID 28877994]; SEPTIN7 (IntAct) [PMID 28877994]; SERPINH1 (IntAct) [PMID 28877994]; SET (IntAct) [PMID 28877994]; SETD1A (IntAct) [PMID 28877994]; SF1 (IntAct) [PMID 28877994]; SFPQ (IntAct) [PMID 28877994].
EML4 interacts with SGF29 (IntAct) [PMID 28877994]; SGTA (IntAct) [PMID 28877994]; SH3GL1 (IntAct/BioGRID) [PMID 28877994, 35271311]; SH3KBP1 (IntAct) [PMID 28877994]; SHKBP1 (IntAct) [PMID 28877994]; SIPA1L3 (IntAct) [PMID 28877994]; SKP1 (IntAct/BioGRID) [PMID 27705803, 33961781]; SLBP (IntAct) [PMID 28877994]; SMARCA5 (BioGRID) [PMID 35831314]; SMARCC1 (BioGRID) [PMID 35831314]; SMC2 (BioGRID) [PMID 35831314]; SMC4 (BioGRID) [PMID 35831314]; SMN1 (IntAct) [PMID 28877994]; SMN2 (IntAct) [PMID 28877994]; SMTN (IntAct) [PMID 28877994]; SNRNP70 (IntAct/BioGRID) [PMID 28877994, 35831314]; SNW1 (IntAct) [PMID 28877994]; SNX9 (IntAct) [PMID 28877994]; SORBS1 (IntAct) [PMID 28877994]; SORBS2 (IntAct) [PMID 28877994]; SPAG9 (BioGRID) [PMID 35831314]; SPICE1 (IntAct/BioGRID) [PMID 26638075]; SPINT1 (IntAct) [PMID 28877994]; SPTAN1 (IntAct) [PMID 28877994]; SPTBN1 (IntAct) [PMID 28877994].
EML4 interacts with SQSTM1 (IntAct) [PMID 28877994]; SRC (IntAct) [PMID 28877994]; SRRM2 (IntAct) [PMID 28877994]; SRRT (IntAct) [PMID 28877994]; SSR1 (IntAct) [PMID 28877994]; STAU1 (BioGRID) [PMID 36232890]; STIP1 (BioGRID) [PMID 33239621]; STOML2 (IntAct) [PMID 28877994]; STON2 (IntAct) [PMID 28877994]; TFEB (IntAct/BioGRID) [PMID 26496610]; TKT (IntAct/BioGRID) [PMID 28514442]; TNPO1 (BioGRID) [PMID 35831314]; TP53 (BioGRID) [PMID 32807901]; TRIM36 (BioGRID) [PMID 34079125]; TRIM67 (BioGRID) [PMID 36215168]; TSR1 (BioGRID) [PMID 35831314]; TUBA1B (BioGRID) [PMID 31409757, 35271311, 35831314]; TUBA4A (BioGRID) [PMID 34079125]; TUBB (IntAct/BioGRID) [PMID 28514442, 31409757]; TUBB2A (IntAct/BioGRID) [PMID 26186194, 28514442, 33961781]; TUBB2B (IntAct/BioGRID) [PMID 26186194, 28514442, 33961781]; TUBB3 (IntAct/BioGRID) [PMID 28514442, 33961781]; TUBB4B (BioGRID) [PMID 35271311, 35831314]; TUBB6 (BioGRID) [PMID 33961781]; USP15 (BioGRID) [PMID 35831314].
EML4 interacts with USP47 (BioGRID) [PMID 35831314]; VARS1 (BioGRID) [PMID 35831314]; VCP (BioGRID) [PMID 35831314]; VIRMA (BioGRID) [PMID 29507755]; WDHD1 (BioGRID) [PMID 35831314]; WDR5 (BioGRID) [PMID 33022573]; ZDHHC5 (IntAct) [PMID 31402609]; ZNF174 (BioGRID) [PMID 33961781]; ZRANB1 (BioGRID) [PMID 35944360].